Organism: Rattus norvegicus
Source: Gene Ontology annotations
Aspect: biological process
Evidence codes: IBA biological aspect of ancestor; IDA direct assay; IEA electronic annotation; ISO sequence orthology

Genes annotated directly (4):
- Slc34a1 (solute carrier family 34 member 1): involved in, ISO
- Ankh: involved in, ISO
- Abcc6 (ATP binding cassette subfamily C member 6): involved in, IDA PMID:28111129; IEA; ISO
- Enpp1 (ectonucleotide pyrophosphatase/phosphodiesterase 1): involved in, IBA; ISO

Shown not to apply (1):
- Enpp3 (ectonucleotide pyrophosphatase/phosphodiesterase 3): involved in, ISO

GO term: inorganic diphosphate transport
The directed movement of inorganic diphosphate into, out of or within a cell, or between cells, by means of some agent such as a transporter or pore.
Identifier: GO:0030505
Synonyms: inorganic pyrophosphate transport
Parent terms: is a inorganic anion transport
